Organism: Homo sapiens
Source: ChEA3 tissue library, brain
Content: genes co-expressed with the factor in samples of this tissue

Co-expressed genes (300):
RP11-108A14.2, SPRR4, USP9YP25, NUP58P1, OR10G6, AC064853.3, KRTAP6-3, SPATA31E2P, NEUROG2, IGSF9, RP11-157L3.9, H3-3B, FEZF2, RP11-375N9.2, MPPED2, DMRT3, ACRBP, SDAD1P4, CREB5, FOXG1, PHIP, ARID1A, RPS3AP22, NEUROD6, BCL11A,
RPS16P5, TSBP1, MKI67, GAPDHP66, SLC10A1, HMGB3P3, KIF22, RP11-482L11.1, NFIA, AGO1, SYNE2, KAT6B, LHX2, PPIAP3, MID1, NFIB, MYH10, UBTFL2, GTF2IP14, RICTOR, MANEA, PALMD, GLI3, ZNF540, GAS2L3,
CKS2, NINL, DACH1, C2orf78, NRADDP, THSD7A, MSL2, EOMES, KIF18A, SRSF10, TCF4, RAD51, MYO3A, FGFR2, TRAV1-2, CDON, PI4KAP1, FOS, EZR, GOLGA6L9, RPL36P19, ARL17B, RBM39, ARRDC3, KIAA0586,
ASPM, RP11-33I11.3, CTC-498M16.3, SLC5A1, DBIL5P2, GTSE1, STX8P1, PCNX4, S1PR3, TUBB, EBF2, RP11-599B13.9, BCL11B, TOP2A, KDM2B, RRM2P4, PPIE, NPVF, OR7E115P, TMEM221, NR2E1, CTD-2134P3.2, VEZF1, PARD3, SERTAD4,
CHD7, TOB1, NDST4, GRM6, IGF1R, PRDM16, TTI1, SFRP1, HMGB2, CLK4, NFIL3, RPGR, KIF18B, MLLT10, NBPF8, VSX1, KIF14, NHLH2, SIN3A, RANP2, ZNF135, IRF2BP2, KIF23, EEF1A1P3, LRP8,
CIP2A, AC243687.1, EMX1, TTC23L, SHOC1, GEN1, STMN1, ANAPC4, KB-226F1.4, TBR1, NEUROD1, SNRNP40, PPP1R17, CTD-2554C21.2, NOS3, RANBP17, KMT2A, COLEC11, SAXO6, ZNF814, RP11-616K22.1, SPEN, HMGA2, RP11-201O14.1, ZSWIM6,
FOXM1, SGO1, PUM2, GNAT1, DCAF7, RP11-752P2.2, PGAP1, SMC3, AGGF1P8, SUCLG2P4, ALPK1, ST8SIA1, LRRC1, TFAP2C, LBR, RPL31P52, MAML3, RP11-726G1.1, ZNF286B, ZNF226, VWA5B1, ACVR2B, RP11-268I9.1, VRK1, CYSLTR2,
RBM22P3, SRPK1, TUBA1A, CKAP2L, CPN2, CDC20B, SYNCRIP, HEY1, FYB2, POLR2B, KRT18P29, TMEM92, RHEX, LCOR, PPP1R1C, CCDC14, PAGE4, UCP2, ERBB2, MASP1, RBBP6, HSP90AA1, DELEC1, TAAR3P, TCF7L1,
RNF223, PHTF2, CASP2, GPR137C, CCND2, DMRTA2, ZNF292, CKAP5, CREBBP, USP1, ZNF462, NUSAP1, NBPF14, MIOXP1, F2RL3, CTCF, GSE1, PINLYP, CCNB2, NAA25, METTL4, HP1BP3, SRGAP3, RP11-673C5.1, TRIM59,
RP11-455G16.1, POLR1A, RASAL2, NEK2, SETBP1, KIF4A, CDC25C, AGO3, SLCO5A1, N4BP2, EIF4EP1, SALL1, PLK1, ST18, DEFB109D, DHX8, MTF2, CTC-359D24.3, KNSTRN, RPL23AP23, NBPF9, NIPBL, CABP4, AKAP13, CLN8,
RP11-5A11.1, CHP2, ADGRD1, KMT2C, GLB1L2, RP1-76C18.1, UBE2Q2P2, NDC80, ZNF16, PLIN5, ARHGAP11B, FAM217A, GAREM2, PLIN2, ADH4, SETP8, LMO7DN, UCK2, EPHA7, PKHD1, UHRF2, ESF1, CEMIP2, INSL6, PLET1,
RHCG, RACGAP1, ZFPM2, RP11-159H10.4, HNF4A, SDHAP3, RP11-511I11.1, TAL1, FBXL13, DLG5, SLC25A36, CCDC169, MCOLN3, PZP, DRC3, EFNB2, HMGN2, RPL35AP3, CHEK2, SYCP2, TOP2B, ITGA2, RP11-526D8.7, KCNK10, WEE1

Transcription factor: FOXN4 (forkhead box N4)
